# combined oxidative phosphorylation deficiency 14

Organism: Saccharomyces cerevisiae S288C
Source: Alliance of Genome Resources disease annotations
Evidence codes: IEA electronic annotation

A combined oxidative phosphorylation deficiency characterized by neonatal onset of global developmental delay, refractory seizures, and lactic acidosis that has material basis in homozygous or compound heterozygous mutation in the FARS2 gene on chromosome 6p25.1.

Associated genes (1):
- MSF1 (phenylalanine--tRNA ligase): implicated via orthology, IEA based on FARS2 (Hsa)

Identifier: DOID:0111477
Synonyms: COMBINED OXIDATIVE PHOSPHORYLATION DEFECT TYPE 14; COXPD14
Parent terms: is a autosomal recessive disease; is a combined oxidative phosphorylation deficiency
